# T3M4

Organism: Homo sapiens
Source: Harmonizome dataset CCLE Cell Line Gene CNV Profiles
Set type: cell line
Association: gene-cell line associations by copy number variation of gene across cell lines
Measurement: copy number variation by microarray

A immortal human cell line cell that has the characteristics: Pancreatic adenocarcinoma producing CEA. K-ras activated. Cell growth is slow. (Cell Line Ontology, CLO_0050113)

High copy number (761):
DENND1B, DEFB109A, CHST5, KCNN4, SMG9, LYPD5, FAM66A, DNTTIP2, NRG1, FAM27C, FAM90A10, FAM90A7, SPAG11A, DEFB4B, DEFB4A, BRCA1, FOXRED2, TXN2, EIF3D, KLHL17, PLEKHN1, HES4, PERM1, ISG15, CACNG2,
RAC2, SSTR3, C1QTNF6, IL2RB, TMPRSS6, LINC00207, RTL6, SHISAL1, LOC100130417, NOC2L, ZNF705B, PNPLA3, PNPLA5, SAMM50, EFCAB6-AS1, MCAT, BIK, MPPED1, TTLL1, IFT27, SGSM3, MIR33A, PVALB, CSF2RB, NCF4,
TTLL12, TSPO, LINC00229, NUP50-DT, SACK1F, LOC100130899, EFCAB6, PARVG, RABL2B, SAMD11, CYTH4, PHETA2, NAGA, NOL12, SULT4A1, CHADL, PACSIN2, ELFN2, MCHR1, LL22NC01-81G9.3, TST, MPST, CIMIP4, KCTD17, KIAA0930,
MIR1249, LINC00898, APOL3, GRAP2, NUP50, FAM74A3, SPATA31A3, ADSL, SFSWAP, TNRC6B, TAS2R43, SMDT1, NDUFA6, PARVB, MIR1281, ACR, ATP5MGL, ARFGAP3, LGALS1, SH3BP1, APOL2, CDC42EP1, LGALS2, MIR659, MIR658,
GALR3, ANKRD54, PDXP, CLEC18B, EIF3L, L3MBTL2, ST13, MIR4766, AGRN, SCUBE1, WBP2NL, GCAT, H1-0, CCDC134, SEPTIN3, TRIOBP, PPP6R2, PHF21B, CDPF1, RNF223, RPL23AP82, ENTHD1, APOL1, RNU12, UPK3A,
DNAJB7, CYB5R3, FAM41C, SIRAL2, MMP17, HNRNPCL2, APOL4, ARSA, RBX1, SHANK3, NFAM1, MIOX, LMF2, NCAPH2, ADM2, SBF1, MIR4762, CPT1B, CHKB-CPT1B, PHF5A, TOB2, POLDIP3, MIR3201, TNFRSF13C, SHISA8,
SMC1B, RIBC2, LINC00115, LRCOL1, P2RX2, FBLN1, PDGFB, SMIM45, CENPM, MFNG, CARD10, A4GALT, GGA1, PRR34, PRR34-AS1, PUS1, SOX10, MIR4534, NOC4L, DDX51, POLR2F, LOC284933, RANGAP1, DENND6B, WNT7B,
C1orf159, CBX7, LOC730668, C22orf46P, SCO2, PLXNB2, MAPK11, MAPK12, HDAC10, MYH9, RPS19BP1, ATF4, GTSE1-DT, PKDREJ, TTC38, PGAM5, CACNA1I, TRMU, GTSE1, RB1CC1, CELSR1, PXMP2, EP300, MIR3619, POLE,
PIWIL1, XPNPEP3, CUL2, TYMP, LINC01128, CHKB-DT, MAFF, CHKB, SYCE3, MAPK8IP2, KLHDC7B, APOBEC3C, OGFRP1, POLR3H, ACO2, PMM1, CSDC2, APOBEC3D, MIEF1, TEF, ATXN10, SNORD83A, SNORD83B, SNORD139, RPL3,
SNORD43, SLC25A17, APOBEC3B, TAB1, LOC100506472, TCF20, MGAT3, FZD10, FZD10-AS1, LOC100190940, SYNGR1, LINC00899, GRAMD4, MRTFA, LOC100130238, SNORA49, ULK1, EP400P1, SREBF2, EP400, GALNT9, C22orf23, MICALL1, APOBEC3H, ZDHHC11,
ANKLE2, SNU13, SLC15A4, GLT1D1, APOBEC3A, PHETA1, MIRLET7B, MIR4763, MIRLET7A3, APOBEC3F, APOBEC3G, DESI1, XRCC6, SLC16A8, PICK1, MIR4497, TRPV4, TCHP, GLTP, GIT2, ANKRD13A, C12orf76, CERK, RHCE, TCP11L2,
MIR4535, CKAP4, CBX6, NUAK1, DNAL4, NPTXR, JOSD1, SUN2, TOMM22, ZC3H7B, GTPBP1, CBY1, FAM227A, POLR3B, CHFR, GOLGA3, TMEM184B, TUBGCP6, BRAP, PPARA, MEI1, SH2B3, CYP2D6, CYP2D7, NDUFA6-DT,
RBFOX2, LINC01257, CCDC63, PPP1CC, RAN, MIRLET7BHG, HVCN1, STX2, RIMBP2, PRH1-PRR4, ACACB, FOXN4, BAIAP2L2, FAM222A-AS1, FAM222A, IFT81, TAFA5, FBRSL1, TMEM263, MTERF2, TBC1D22A, KDELR3, WASHC4, TMEM231, PRAMEF10,
PRAMEF4, KCNJ4, MUCL1, DMC1, CSNK1E, SELENOO, PRDM4, ASCL4, PWP1, RRP7BP, MIR3667HG, ATXN2, MYL2, VHRT, CUX2, OR6C3, OR6C75, ANAPC7, TCTN1, MORN3, ORAI1, DDX17, ADGRL3, CMKLR1, ISCU,
FICD, SART3, WSCD2, TMEM50A, MMAB, MVK, LINC01310, LINC01089, SETD1B, HPD, RHOF, ZNF10, CRY1, LOC100505978, CORO1C, USP30-AS1, SVOP, DAO, ALKBH2, USP30, UNG, SSH1, GLYCAM1, LACRT, DCD,
PANX2, TRABD, LOC728739, ADGRD1, ZNF605, ALDH2, RPL6, MAPKAPK5-AS1, ADAM1A, ERP29, TMEM116, OR6C65, OR6C1, OR6C2, OR6C76, ARPC3, RAD9B, PPTC7, ATP2A2, LINC02393, VPS29, FAM216A, GPN3, LOC440117, TMEM120B,
SELPLG, TMEM119, OR2AP1, TMT1B, OR10P1, KCTD10, UBE3B, PSMD9, BCL7A, CFAP251, ZNF268, RIC8B, C12orf75, CIMAP1B, ARHGAP8, LINC00943, RNF34, PPP1R1A, PDE1B, TESPA1, NEUROD4, RFX4, LOC100287944, OR6C70, OR6C68,
OAS3, OAS2, ZNF26, OAS1, RPH3A, LINC00944, OR9K2, OR6C6, OR6C74, ZNF140, LINC00939, DNAJC14, TMEM198B, ORMDL2, MMP19, GDF11, SARNP, RDH5, CD63, ZNF658, NAA25, APOBEC3A_B, MIRLET7I, LINC01465, MON2,
APOD, LOC100128554, TBX5, TBX5-AS1, LOC283922, APPL2, PARGP1, GTSF1, PARG, CAMKK2, ANAPC5, NCKAP1L, KDM2B, MOV10L1, OR6C4, ZBED4, PLBD2, OR10A7, AVPR1A, LHX5, SDSL, TRAFD1, SDS, ACAD10, ABTB3,
MLC1, MAPKAPK5, LINC00507, HECTD4, MLXIP, ATP5MC2, CALCOCO1, MYO1H, IQSEC3, CCDC92, RBM19, TBX3, PA2G4, ZC3H10, RPL41, P2RX4, RPS26, PMEL, CDK2, DGKA, SUOX, RAB5B, IKZF4, TMEM233, PYM1,
B3GNT4, DIABLO, IL31, VPS33A, LRRC43, CFAP73, SLC8B1, DRC10, DDX54, RITA1, TPCN1, DTX1, LOC90834, BRD1, PFDN5, MYG1, P2RX7, HCAR3, HCAR1, DENR, HCAR2, ATF7, LOC100652999, NPFF, HOXC6,
HOXC9, MIR196A2, HOXC8, NFE2, HNRNPA1, LINC02381, HOTAIR, HOXC11, HOXC10, HOXC13, HOXC12, HOXC13-AS, LOC100240735, LOC100240734, MIR3198-2, SMUG1, CBX5, ITGA7, BLOC1S1-RDH5, BLOC1S1, ZNF84, ATP6V0A2, DNAH10, MIR148B, GPR84,
PIM3, CRELD2, NOS1, AACS, PRKAB1, HSPB8, LINC00934, RASAL1, PPM1H, IL17REL, CDK2AP1, SBNO1, RXYLT1, RSRC2, ALG12, KNTC1, VSIG10, HNF1A, HNF1A-AS1, OASL, C12orf43, CNPY2, KICS2, DDX55, CMC2,
AAAS, VPS37B, HIP1R, PEBP1, CCDC62, ABCB9, OGFOD2, ARL6IP4, MIR4304, HOXC5, HOXC4, FLJ12825, MIR615, KSR2, COPZ1, ZNF385A, PTPN11, ITGA5, ACADS, SUDS3, MIR1178, SLC39A5, PPAT, PAICS, ARL9,
SRP72, SP7, WSB2, RFC5, LOC100507091, MTRFR, MPHOSPH9, MIR4472-2, SNORA26, MIR4449, DANCR, ERVMER34-1, LOC649330, HNRNPCL1, PAN2, IL23A, SNRNP35, APOF, STAT2, CLIP1-AS1, RILPL1, MIR3908, TMED2, TMEM132B, RILPL2,
KMT5A, BICDL1, SGCB, NEGR1, LRRC66, MIR620, AASDH, LINC01618, RASL11B, MYL6, MYL6B, ESYT1, TARBP2, PRR13, AMHR2, MAP3K12, PCBP2, MIP, TIMELESS, SPRYD4, FBXO21, TESC, ZNF664, CIT, MAP1LC3B2,
ANKRD52, RBMS2, SNORD59A, BAZ2A, ATP5F1B, SNORD59B, MIR4700, UNC119B, SMARCC2, LINC00173, DHX37, SRRM4, MLEC, CABP1, SPMAP2L, PITPNM2, RFLNA, ZCCHC8, MIR4498, RAB35, COQ10A, CS, SPRING1, SPPL3, RNFT2,
SP1, CLIP1, GXYLT1, HRK, POP5, SPATA18, DCUN1D4, GLS2, PLAC9, PTGES3, USP46, PLA2G6, NABP2, UBC, MIR5188, MED13L, BRI3BP, SDR9C7, REST, EIF2B1, RDH16, RPLP0, GCN1, NACA, SRGAP1,
HSD17B6, GSTM1, TNS4, TOP2A, ZCRB1, RNF41, SCARB1, FSTL5, C12orf56, NOA1, SPINK2, USP15, STAT6, IGFBP7, POLR2B, PXN-AS1, PXN, RNF10, TAOK3, PRIM1, LGALS9B, CRACD, COXFA4L2, SHMT2, PDZRN4,
IGFBP4, COX6A1, TRIAP1, CCR7, CEP135, SMARCE1, EXOC1, PPHLN1, PRICKLE1, PRR5, YAF2, XPOT, PRAMEF2, LOC644145, ACKR5, ZBTB39, MYO1A, TAC3, NAB2, PLA2G1B, SIRT4, NRAV, COQ5, MIR1228, PSG2,
R3HDM2, STAC3, ZNF664-RFLNA, NXPH4, CCDC60, LOC400927, TAFA2, LRIG3, MSI1, SRSF9, GATC

Low copy number (259):
LOXHD1, SIGLEC15, GPC3, MIR4726, PCGF2, MLLT6, MIR5704, ZNF438, PRR14L, CISD3, VCAN, ARK2C, MIR4734, MIR4738, UNK, EPOP, SOCS7, SLC14A2, CDS2, DCC, NEDD4L, LINC01122, HSBP1, LRP1B, SRRM3,
GABRA5, MIR3182, FAM107B, TRPC3, TACC1, PIR, SRCIN1, LINC00645, CELF4, MPHOSPH6, FKBP5, LOC285847, HIRA, LINC00929, PIR-FIGF, ARHGAP23, EGLN1, PDE1A, MIR4715, ELOVL2-AS1, KLHDC4, OPHN1, DENND2B, WDR59, CCBE1,
CDH13, MIR122, MIR3591, TSNARE1, ME3, ATP10A, IFTAP, LRP5L, LOC729732, PLXDC2, ZNF532, MARCHF1, SLC14A1, LMAN1, GRP, RAX, SLC25A37, ALG14, OACYLP, SPRNP1, CPLX4, GABRG3, FRMD4A, SLC25A52, B4GALT6,
POTEH, SYCE1, MIR302F, MIR4758, DSC2, DSC1, CABLES2, RPS21, RBBP8NL, TRAPPC8, RNF125, RNF138, TTR, DSC3, SEC11C, LOC100652770, LOC100128714, MIR133A2, SLCO4A1, SLCO4A1-AS1, PSMA7, HRH3, ADRM1, LAMA5, MEP1B,
GPATCH2, PSTPIP2, MIR4318, HDHD2, DSG1, DSG2, ALPK2, WBP11P1, LSM14B, MTG2, FBXO15, TIMM21, C18orf63, CYB5A, MIR1539, SNORD58B, SNORD58C, RPL17, SNORD58A, RPL17-C18orf32, C18orf32, EPG5, HAUS1, MIR5583-2, MIR5583-1,
BAGE4, BAGE2, BAGE3, ELOA2, ELOA3DP, ELOA3P, ELOA3BP, MIR4743, SHLD2P1, CRMA, MIR1-1, ACAA2, SCARNA17, ZNF271P, ZNF24, ZNF396, INO80C, IER3IP1, DSG4, DSG3, MIR3975, MIR187, C18ORF21, C18orf54, STARD6,
OSBPL2, GABRB3, ARK2N, MIR4744, ATP5F1A, KLHL14, KC6, GATA5, ZBTB7C, SNORA37, POLI, SMAD7, MAPRE2, PIK3C3, WLS, ZNF407-AS1, CNDP1, CNDP2, MIR1-1HG, GALNT1, SLC39A6, SGCZ, ELP2, SS18L1, DTNA,
NARS1, FECH, LIPG, SMIM21, DYNAP, TSHZ1, PTGR3, BOD1L2, ST8SIA3, SYT4, TXNL1, LOC100131655, LINC00908, CCDC68, RAB27B, DIPK1C, TPGS2, LOC100505474, NOL4, LOC100505549, ZNF397, ZSCAN30, CDH19, ZNF236, GNG12-AS1,
LINC-ROR, MIR548AV, MIR4319, ASXL3, PIAS2, SLC66A2, HSBP1L1, TXNL4A, CFAP53, MBD1, CXXC1, KCNH1, GALR1, KIAA1328, MIR5011, SMAD2, DSEL, ONECUT2, SALL3, ST8SIA5, MIR4320, ZNF516, MBD2, LOC339298, CCDC178,
RBFA, HSF2BP, PACRG, KATNAL2, SKA1, PARD6G-AS1, MIR4529, DYM, ZNF407, RIMS1, ACTR3BP2, MC4R, ATP8B1, FAM133DP, NTSR1, PMAIP1, ADNP2, SERPINB2, HMSD, SERPINB13, SERPINB12, SERPINB7, ABR, SERPINB3, VPS4B,
KDSR, ZCCHC2, MIR5009, MOCOS, CDH20, LOC400654, PARD6G, SERPINB4, CDH7
